medial ganglionic eminence
Mus musculus, Alliance of Genome Resources curated wild-type expression

Identifier: EMAPA:37471
Parent terms: is a ganglionic eminence
Child terms with annotated genes: medial ganglionic eminence mantle zone (18); medial ganglionic eminence marginal zone (9); medial ganglionic eminence subventricular zone (38); medial ganglionic eminence ventricular zone (50)
Aspect: anatomical structure

Genes expressed here (235):
- Fras1: (TS20, RNA in situ) PMID:32333816
- Otp: (TS23, RNA in situ) PMID:19386638
- Pou3f4: (TS23, RNA in situ) PMID:19386638
- Sp9: (TS23, RNA in situ) PMID:19386638
- Gli1: (TS20, knock-in reporter) PMID:36805633; (TS23, RNA in situ) PMID:19386638; 1 more
- Atp7a: (TS21, RT-PCR) PMID:30146317
- Maf: (TS22, RNA in situ) PMID:34321999; (TS22, RNA in situ) PMID:30635555; 2 more
- Gli2: (TS20, RNA in situ) PMID:35377797
- Prune1: (TS22, immunohistochemistry) PMID:17033939; (TS22, RNA in situ) PMID:17033939
- Cux2: (TS23, RNA in situ) PMID:19386638; (TS20, RNA in situ) PMID:35377797; 1 more
- Meis2: (TS23, RNA in situ) PMID:19386638
- Gbx2: (TS23, RNA in situ) PMID:19386638; (TS20, RNA in situ) PMID:35377797; 1 more
- Slit2: (TS21, RNA in situ) PMID:21435555; (TS22, RNA in situ) PMID:30177526; 1 more
- Nkx6-2: (TS21, immunohistochemistry) PMID:17804629; (TS23, RT-PCR) PMID:29161354; 3 more
- Zfp521: (TS23, RNA in situ) PMID:19386638
- Sox11: (TS23, RNA in situ) PMID:19386638
- Emx2: (TS22, RT-PCR) PMID:11782416
- Akr1b8: (TS21, RT-PCR) PMID:30146317
- Ntn1: (TS21, RNA in situ) PMID:10101124; (TS21, RNA in situ) PMID:9362464; 1 more
- Dach1: (TS20, RNA in situ) PMID:11025202; (TS20, RNA in situ) PMID:35377797
- Dclk2: (TS22, RNA in situ) PMID:18075264
- Shh: (TS20, RNA in situ) PMID:9152005; (TS20, RNA in situ) PMID:35377797; 2 more
- Isl1: (TS20, RNA in situ) PMID:35377797; (TS23, RNA in situ) PMID:19386638
- Htr3a: (TS21, RT-PCR) PMID:30146317
- Sfta3: (TS20, knock-in reporter) PMID:28546511
- B3galt6: (TS21, RT-PCR) PMID:30146317
- Sox6 (SRY (sex determining region Y)-box 6): (TS22, RNA in situ) PMID:35175194; (TS20, RNA in situ) PMID:35175194; 1 more
- Actb: (TS22, western) PMID:23022035
- St18: (TS20, RNA in situ) PMID:24214099
- Adamts5: (TS22, RT-PCR) PMID:18799682
- Aspm: (TS24, RNA in situ) PMID:12355089; (TS22, RNA in situ) PMID:12355089
- Nrg1: (TS21, RT-PCR) PMID:24101523; (TS21, RNA in situ) PMID:15473965
- Mir224: (TS21, RT-PCR) PMID:24101523
- Tmem267: (TS21, RT-PCR) PMID:30146317
- Nrg3: (TS21, RT-PCR) PMID:24101523
- Zfp536: (TS22, RNA in situ) PMID:27798109
- Tubg2: (TS22, immunohistochemistry) PMID:35259752
- Lmo3: (TS20, RNA in situ) PMID:35377797; (TS23, RNA in situ) PMID:19386638
- Acad9 (acyl-Coenzyme A dehydrogenase family, member 9): (TS21, RT-PCR) PMID:30146317
- Nlk: (TS21, RT-PCR) PMID:30146317
- Rorb: (TS23, RNA in situ) PMID:19386638
- Nos1: (TS20, immunohistochemistry) PMID:28974418
- Dcx (doublecortin): (TS21, RT-PCR) PMID:30146317
- Fgf15: (TS20, RNA in situ) PMID:35377797
- Pbx3: (TS23, RNA in situ) PMID:19386638
- Olig1: (TS20, RNA in situ) PMID:11493571; (TS22, RNA in situ) PMID:11748136
- Meis1: (TS23, RNA in situ) PMID:19386638
- Pou3f1: (TS23, RNA in situ) PMID:19386638; (TS20, RNA in situ) PMID:35377797
- Etv1: (TS21, RNA in situ) PMID:17804629; (TS20, RNA in situ) PMID:35377797; 1 more
- Gsx2: (TS22, RT-PCR) PMID:18799682; (TS20, RNA in situ) PMID:11060228; 2 more
- Prdx2: (TS21, RT-PCR) PMID:30146317
- Cdh8: (TS23, RNA in situ) PMID:19386638
- Aif1: (TS24, immunohistochemistry) PMID:40770097; (TS22, immunohistochemistry) PMID:40770097
- Zfp503: (TS20, immunohistochemistry) PMID:23684982
- Dbx1: (TS20, RNA in situ) PMID:12036513
- Grin1: (TS24, RNA in situ) PMID:37311798
- Zeb2: (TS20, RNA in situ) PMID:35377797
- Hmga2: (TS22, RNA in situ) PMID:35175194; (TS20, RNA in situ) PMID:35175194
- Arx: (TS23, RNA in situ) PMID:19386638; (TS20, immunohistochemistry) PMID:12379852; 5 more
- Bcl11b: (TS23, RNA in situ) PMID:19386638
- Gucy1a1: (TS23, RNA in situ) PMID:19386638; (TS22, RNA in situ) PMID:30635555
- Ap4m1: (TS24, RNA in situ) PMID:19559397
- Hes5: (TS21, RNA in situ) PMID:22735158; (TS23, RNA in situ) PMID:19386638
- Ikzf1: (TS23, RNA in situ) PMID:19386638; (TS22, RT-PCR) PMID:18799682
- Arfgef2 (ARF guanine nucleotide exchange factor 2): (TS24, RNA in situ) PMID:16320251
- Rtn1: (TS20, RNA in situ) PMID:12036513; (TS20, immunohistochemistry) PMID:12036513
- Ptch1: (TS20, RNA in situ) PMID:12397105
- Nme1: (TS22, RNA in situ) PMID:17033939; (TS22, immunohistochemistry) PMID:17033939
- Tiam2: (TS23, RNA in situ) PMID:19386638
- Rack1: (TS21, immunohistochemistry) PMID:16414032; (TS21, RNA in situ) PMID:16414032
- Peg3: (TS23, RNA in situ) PMID:19386638
- Zic5: (TS20, RNA in situ) PMID:35377797
- Srcin1: (TS23, RT-PCR) PMID:29161354
- Acaa2: (TS21, RT-PCR) PMID:30146317
- Chd7: (TS22, RNA in situ) PMID:16207732
- Mt3: (TS20, RNA in situ) PMID:35175194
- Kitl: (TS20, RNA in situ) PMID:35377797
- Zcchc24: (TS22, RNA in situ) PMID:34321999
- Prox1: (TS23, RNA in situ) PMID:19386638
- Mbip: (TS20, RNA in situ) PMID:35175194; (TS22, RT-PCR) PMID:18799682
- Gad1 (glutamate decarboxylase 1): (TS22, western) PMID:23022035; (TS23, immunohistochemistry) PMID:16378758; 6 more
- Id2: (TS23, RNA in situ) PMID:19386638
- Gpr26: (TS22, RNA in situ) PMID:27798109
- Dlx1: (TS24, immunohistochemistry) PMID:17259176; (TS21, RT-PCR) PMID:24089468; 13 more
- Fzd8: (TS20, RNA in situ) PMID:17582687; (TS22, RT-PCR) PMID:18799682
- Mapk8: (TS21, RT-PCR) PMID:30146317
- 4833420G17Rik: (TS21, RT-PCR) PMID:30146317
- E2f1: (TS20, RNA in situ) PMID:35175194
- Rxra: (TS21, RT-PCR) PMID:30146317
- Cxcr4: (TS23, RNA in situ) PMID:19386638
- Lhx2: (TS23, RNA in situ) PMID:19386638; (TS20, RNA in situ) PMID:9078439; 2 more
- Gucy1b1: (TS23, RNA in situ) PMID:24155296; (TS21, RNA in situ) PMID:24155296
- Zfhx3: (TS23, RNA in situ) PMID:19386638
- Nkx2-2: (TS21, RNA in situ) PMID:17804629
- Foxp2 (forkhead box P2): (TS20, RNA in situ) PMID:35377797
- Trio: (TS22, RNA in situ) PMID:30177526; (TS20, RNA in situ) PMID:30177526
- Ncoa2: (TS21, immunohistochemistry) PMID:11675124
- AI606473: (TS22, RNA in situ) PMID:27798109
- Paip1 (polyadenylate binding protein-interacting protein 1): (TS21, RT-PCR) PMID:30146317
- Boc: (TS22, RT-PCR) PMID:18799682
- Cdca7: (TS20, immunohistochemistry) PMID:28583079
- Asb4: (TS22, RNA in situ) PMID:34321999
- Tshz1: (TS23, RNA in situ) PMID:19386638
- Myt1l (myelin transcription factor 1-like): (TS20, RNA in situ) PMID:24214099; (TS21, RNA in situ) PMID:27798109
- Ackr3: (TS23, RNA in situ) PMID:19386638; (TS20, RNA in situ) PMID:20681075; 3 more
- Rhoa (ras homolog family member A): (TS22, western) PMID:23022035
- Sox10: (TS20, RNA in situ) PMID:11493571
- Pecam1: (TS21, immunohistochemistry) PMID:38682276
- Ube2i: (TS20, RNA in situ) PMID:11025202
- Ddah1: (TS22, RNA in situ) PMID:15226823; (TS20, RNA in situ) PMID:15226823
- Insm1: (TS20, RNA in situ) PMID:18205207
- Nes: (TS21, immunohistochemistry) PMID:30697732
- Hes1: (TS20, RNA in situ) PMID:35377797
- Gsx1: (TS23, RNA in situ) PMID:19386638; (TS21, RNA in situ) PMID:8589431
- Dach2: (TS20, RNA in situ) PMID:35377797
- Tle4: (TS23, RNA in situ) PMID:19386638; (TS20, RNA in situ) PMID:35377797
- Mki67: (TS20, immunohistochemistry) PMID:30377227; (TS20, immunohistochemistry) PMID:11731457; 3 more
- Ecel1: (TS22, RNA in situ) PMID:30635555
- Gli3: (TS20, RNA in situ) PMID:16957084
- Casp3 (caspase 3): (TS22, immunohistochemistry) PMID:23022035; (TS22, immunohistochemistry) PMID:29184203
- Slc18a2: (TS22, RNA in situ) PMID:34321999
- Sp8: (TS23, RNA in situ) PMID:19386638
- Efna5: (TS20, immunohistochemistry) PMID:20738842
- Nxph1: (TS22, RNA in situ) PMID:30635555
- Otx1: (TS22, RT-PCR) PMID:11782416
- Nkx2-1: (TS21, immunohistochemistry) PMID:22791192; (TS21, immunohistochemistry) PMID:30377227; 39 more
- Pcsk1n: (TS20, RNA in situ) PMID:35175194
- Ano6: (TS22, RNA in situ) PMID:19059364; (TS21, RNA in situ) PMID:19059364; 1 more
- Prdm16: (TS21, RT-PCR) PMID:30146317
- Slit1: (TS22, RNA in situ) PMID:10433822
- Vax1: (TS21, RNA in situ) PMID:9636075; (TS23, RNA in situ) PMID:19386638; 1 more
- Gbx1: (TS23, RNA in situ) PMID:19386638; (TS20, RNA in situ) PMID:14745958; 1 more
- Mir200a: (TS21, RT-PCR) PMID:24101523
- Rnf20: (TS20, immunohistochemistry) PMID:24553946
- Gad2: (TS21, immunohistochemistry) PMID:16378758; (TS20, RNA in situ) PMID:10931484; 4 more
- Ccnd2: (TS23, RNA in situ) PMID:19386638; (TS21, RT-PCR) PMID:30146317; 1 more
- Tmem130: (TS22, RNA in situ) PMID:30635555
- Tshz2: (TS23, RNA in situ) PMID:19386638; (TS20, RNA in situ) PMID:35377797
- Umad1 (UMAP1-MVP12 associated (UMA) domain containing 1): (TS21, RT-PCR) PMID:30146317
- Sox4: (TS23, RNA in situ) PMID:19386638
- Otx2: (TS20, RNA in situ) PMID:35377797; (TS23, RNA in situ) PMID:19386638; 1 more
- Chic1: (TS21, RT-PCR) PMID:30146317
- Srr: (TS24, RNA in situ) PMID:37311798
- Nr2f1: (TS22, RNA in situ) PMID:8183930; (TS21, RNA in situ) PMID:17804629; 2 more
- Slc32a1: (TS24, RNA in situ) PMID:15226823
- Fzd2: (TS20, RNA in situ) PMID:17582687
- Rapgef5: (TS21, RNA in situ) PMID:27798109
- Fzd3: (TS20, RNA in situ) PMID:17582687
- Dact1: (TS23, RNA in situ) PMID:19386638
- Slc2a1: (TS21, immunohistochemistry) PMID:38682276
- Klf13: (TS21, immunohistochemistry) PMID:34838304
- Cdkn1b (cyclin dependent kinase inhibitor 1B): (TS22, western) PMID:23022035; (TS20, RNA in situ) PMID:23022035
- Thbs1: (TS23, RNA in situ) PMID:19386638
- Rbp1: (TS20, RNA in situ) PMID:35175194
- Sst: (TS21, immunohistochemistry) PMID:19177517; (TS20, RNA in situ) PMID:35377797; 1 more
- Fzd7: (TS20, RNA in situ) PMID:17582687
- Prok2: (TS23, RNA in situ) PMID:19386638
- Ildr2: (TS21, RT-PCR) PMID:30146317
- Gns: (TS21, RT-PCR) PMID:30146317
- Slc1a3: (TS20, RNA in situ) PMID:35175194; (TS22, RNA in situ) PMID:35175194
- Sall3: (TS23, RNA in situ) PMID:19386638
- Dlx6: (TS21, RT-PCR) PMID:30146317; (TS21, RT-PCR) PMID:24089468; 1 more
- Lsm8: (TS21, RT-PCR) PMID:30146317
- Id4: (TS20, RNA in situ) PMID:35377797; (TS23, RNA in situ) PMID:19386638
- Aldh1a3: (TS23, northern) PMID:10906479; (TS22, RNA in situ) PMID:34321999
- Arl4d: (TS22, RNA in situ) PMID:34321999
- Nr2f2: (TS24, immunohistochemistry) PMID:22791192; (TS21, immunohistochemistry) PMID:22791192; 3 more
- Lmo1: (TS23, RNA in situ) PMID:19386638
- Piezo1: (TS20, RNA in situ) PMID:38411929
- Gadd45g (growth arrest and DNA-damage-inducible 45 gamma): (TS20, RNA in situ) PMID:35175194
- Npy: (TS21, RT-PCR) PMID:30146317; (TS20, RNA in situ) PMID:35377797; 1 more
- Flrt2 (fibronectin leucine rich transmembrane protein 2): (TS20, RNA in situ) PMID:35175194
- Galc: (TS21, RT-PCR) PMID:30146317
- Igfbp5: (TS22, RNA in situ) PMID:35175194
- Plag1 (pleiomorphic adenoma gene 1): (TS20, RNA in situ) PMID:16193498
- Ntrk1: (TS20, RNA in situ) PMID:35377797
- Pdgfra (platelet derived growth factor receptor, alpha polypeptide): (TS22, RNA in situ) PMID:11748136; (TS20, RNA in situ) PMID:38411929; 1 more
- Th: (TS20, RNA in situ) PMID:35377797
- Tubg1 (tubulin, gamma 1): (TS22, immunohistochemistry) PMID:35259752
- Diaph1: (TS20, RNA in situ) PMID:24781755; (TS22, RNA in situ) PMID:24781755
- Calb1 (calbindin 1): (TS20, immunohistochemistry) PMID:35377797; (TS21, RT-PCR) PMID:30146317; 1 more
- Fzd4 (frizzled class receptor 4): (TS20, RNA in situ) PMID:17582687
- Myt1: (TS20, RNA in situ) PMID:24214099
- Cep152 (centrosomal protein 152): (TS22, immunohistochemistry) PMID:35259752
- Sox1 (SRY (sex determining region Y)-box 1): (TS23, RNA in situ) PMID:19386638
- Rbm28: (TS21, RT-PCR) PMID:30146317
- Robo3: (TS20, immunohistochemistry) PMID:19366869; (TS21, immunohistochemistry) PMID:30697732
- Cldn5: (TS21, immunohistochemistry) PMID:38682276
- Pisd: (TS21, RT-PCR) PMID:30146317
- Pard6a (par-6 family cell polarity regulator alpha): (TS22, western) PMID:23022035
- Rmst: (TS20, RNA in situ) PMID:35175194
- Ascl1: (TS23, RNA in situ) PMID:19386638; (TS21, immunohistochemistry) PMID:16148239; 5 more
- Zic1 (zinc finger protein of the cerebellum 1): (TS20, RNA in situ) PMID:35377797
- Stmn2: (TS20, RNA in situ) PMID:9876181
- Ptprz1: (TS20, RNA in situ) PMID:35175194; (TS22, RNA in situ) PMID:35175194
- Pax6: (TS23, RNA in situ) PMID:19386638; (TS22, RT-PCR) PMID:18799682
- Ebf1: (TS23, RNA in situ) PMID:19386638; (TS20, RNA in situ) PMID:9389446; 1 more
- Fut4: (TS22, immunohistochemistry) PMID:21385876
- Ezr: (TS20, RNA in situ) PMID:15465499; (TS21, RNA in situ) PMID:15465499; 1 more
- Robo1: (TS20, immunohistochemistry) PMID:19366869
- Olig2: (TS23, RNA in situ) PMID:19386638; (TS20, RNA in situ) PMID:11493571; 3 more
- Zfhx2os: (TS22, RNA in situ) PMID:16257534
- Shb: (TS23, RNA in situ) PMID:19386638
- Tcf4: (TS20, RNA in situ) PMID:35175194; (TS23, RNA in situ) PMID:19386638
- Lnx2: (TS23, RNA in situ) PMID:21267068
- Prr14l: (TS21, RT-PCR) PMID:30146317
- Sowaha: (TS22, RT-PCR) PMID:18799682
- Fezf1: (TS23, RNA in situ) PMID:19386638
- Fgfr2: (TS21, RNA in situ) PMID:22987770
- Pten: (TS21, RT-PCR) PMID:30146317
- Dlx2: (TS26, immunohistochemistry) PMID:7965042; (TS23, RNA in situ) PMID:9570771; 26 more
- Mafb: (TS23, RNA in situ) PMID:19386638; (TS20, RNA in situ) PMID:35377797
- Dlx5: (TS21, RNA in situ) PMID:11675124; (TS22, RNA in situ) PMID:7590232; 4 more
- Sfrp1 (secreted frizzled-related protein 1): (TS21, RT-PCR) PMID:30146317
- Mtrex: (TS21, RT-PCR) PMID:30146317
- Fzd1: (TS20, RNA in situ) PMID:17582687
- Ctcf: (TS20, immunohistochemistry) PMID:30377227; (TS21, western) PMID:30377227
- Eme2: (TS21, RT-PCR) PMID:30146317
- Glcci1: (TS21, RNA in situ) PMID:28744915; (TS24, RNA in situ) PMID:28744915; 3 more
- Lhx6: (TS21, RNA in situ) PMID:21435555; (TS21, RNA in situ) PMID:30377227; 24 more
- Dlx6os1 (distal-less homeobox 6, opposite strand 1): (TS23, RNA in situ) PMID:19386638; (TS21, RT-PCR) PMID:24089468; 1 more
- Ipo8 (importin 8): (TS22, RNA in situ) PMID:30042658; (TS20, RNA in situ) PMID:30042658; 1 more
- Ssbp2: (TS21, RT-PCR) PMID:30146317
- Tal2: (TS20, RNA in situ) PMID:35377797
- Lhx8: (TS23, RNA in situ) PMID:19386638; (TS23, RNA in situ) PMID:9570771; 7 more
- Cxcl14: (TS20, RNA in situ) PMID:35175194
- Prokr1 (prokineticin receptor 1): (TS23, RNA in situ) PMID:19386638
- Ephb1: (TS20, RNA in situ) PMID:10625551
- Dlk1: (TS20, RNA in situ) PMID:35175194
- Pbx1: (TS23, RNA in situ) PMID:19386638
- Lrrc14: (TS22, RNA in situ) PMID:19720120; (TS26, RNA in situ) PMID:19720120
- Erbb4: (TS21, RNA in situ) PMID:15473965; (TS21, RNA in situ) PMID:27798109; 4 more
- Six3: (TS23, RNA in situ) PMID:19386638; (TS22, RNA in situ) PMID:8575305; 2 more
- Zswim5: (TS20, RNA in situ) PMID:18799682; (TS22, RT-PCR) PMID:18799682; 1 more
- Fscn1: (TS20, RNA in situ) PMID:15465486; (TS22, RNA in situ) PMID:15465486

Further genes annotated to more specific terms (33):
- Cenpf (centromere protein F)
- Hes6 (hairy and enhancer of split 6)
- Mpped2 (metallophosphoesterase domain containing 2)
- Tubb3 (tubulin, beta 3 class III)
- Wnt7b (WNT family member 7B)
- Ina (internexin neuronal intermediate filament protein, alpha)
- Epha4 (Eph receptor A4)
- Epop (elongin BC and polycomb repressive complex 2 associated protein)
- Rest (RE1-silencing transcription factor)
- Btbd9 (BTB domain containing 9)
- Fabp7 (fatty acid binding protein 7, brain)
- Pkdcc (protein kinase domain containing, cytoplasmic)
- Id3 (inhibitor of DNA binding 3)
- Mir124a-1hg (Mir124-1 host gene (non-protein coding))
- Nos2 (nitric oxide synthase 2, inducible)
- Pitrm1 (pitrilysin metallepetidase 1)
- Map2k5 (mitogen-activated protein kinase kinase 5)
- Cdkn1c (cyclin dependent kinase inhibitor 1C)
- Nrarp (Notch-regulated ankyrin repeat protein)
- Rprm (reprimo, TP53 dependent G2 arrest mediator candidate)
- Mapt (microtubule-associated protein tau)
- Ednrb (endothelin receptor type B)
- Nrp2 (neuropilin 2)
- Bcan (brevican)
- Cited2 (Cbp/p300-interacting transactivator, with Glu/Asp-rich carboxy-terminal domain, 2)
- Fgfr3 (fibroblast growth factor receptor 3)
- Ttyh1 (tweety family member 1)
- Sp5 (trans-acting transcription factor 5)
- Ptprd (protein tyrosine phosphatase receptor type D)
- Map2 (microtubule-associated protein 2)
- Ube2c (ubiquitin-conjugating enzyme E2C)
- Prc1 (protein regulator of cytokinesis 1)
- Ccnd1 (cyclin D1)
